microRNA set: GCCGCGC
Species: Homo sapiens
Database: miEAA, miRBase Seed family mature

microRNAs (1):
hsa-miR-6869-3p
